Organism: Gallus gallus
Source: Gene Ontology annotations
Aspect: biological process
Evidence codes: IBA biological aspect of ancestor; IEA electronic annotation

Genes annotated directly (4):
- OMA1 (OMA1 zinc metallopeptidase): involved in, IEA
- CHCHD7 (coiled-coil-helix-coiled-coil-helix domain containing 7): involved in, IBA
- AIFM1 (apoptosis inducing factor, mitochondria associated 1): involved in, IEA
- CHCHD4 (coiled-coil-helix-coiled-coil-helix domain containing 4): involved in, IEA

Further genes annotated to more specific terms (63):
A0A1D5PWK8 A0A8V0X6D9 A0A8V0XH79 ACAD9 APOPT1 ATP5D ATPAF1 BCS1L C12orf73 C20H20ORF24 CEP89 COA3 COA6 COX11 COX14 COX18 COX20 DMAC2 FASTKD3 FMC1 FOXRED1 HIGD1C HIGD2A LYRM7 MT-ND1
MT-ND2 MT-ND4 MT-ND5 MT-ND6 ND2 ND5 NDUFA6 NDUFAF1 NDUFAF2 NDUFAF3 NDUFAF4 NDUFAF5 NDUFAF6 NDUFAF7 NDUFAF8 NDUFS1 NDUFS2 NDUFS3 NDUFS4 NDUFS7 NDUFS8 NUBPL SCO2 SDHAF4 SLC25A33
SMIM20 SMIM4 STMP1 SURF1 TIMM21 TIMMDC1 TMEM126A TMEM186 TMEM242 TMEM70 TTC19 UQCC2 UQCRFS1

GO term: mitochondrial respiratory chain complex assembly
The aggregation, arrangement and bonding together of a set of components to form a mitochondrial respiratory chain complex or between respiratory chain complexes to form high-order structures.
Identifier: GO:0033108
Parent terms: is a protein-containing complex assembly; part of mitochondrion organization
Child terms with annotated genes: mitochondrial respiratory chain complex I assembly (31); mitochondrial proton-transporting ATP synthase complex assembly (5); mitochondrial respiratory chain complex IV assembly (19); mitochondrial respiratory chain complex III assembly (7); mitochondrial respiratory chain complex II assembly (2); mitochondrial respirasome assembly (4)
